Organism: Homo sapiens
Source: Enrichr library DisGeNET
Set type: genes associated with a disease
Resource: https://www.disgenet.org

Genes (381):
IL2RA, APP, CP, MFSD8, TRPM1, MYO7A, PRPH2, CFHR4, BTBD16, CCL13, P2RX4, NR2E3, KLF5, RORA, FBLN5, C9, KIR3DL2, BMP6, HEPH, PROM1, SYN3, SERPINE1, ZCWPW1, TLR2, OPTC,
CRP, MTTP, ACE, COL8A1, ALDH3A2, B3GLCT, RENBP, TIMP3, NT5DC1, C1QTNF5, ECM1, SGCD, MMP1, VLDLR, TMEM97, CDH3, RAC1, CYP24A1, NCAM1, SOD1, PAGR1, TST, CST5, GSTM5, ANXA2,
MMP14, CNGB3, ATG7, C4A, HERC1, ANGPTL4, LOXL1, CTNNA1, ABCG1, IL17RC, ERCC2, AGPAT1, TRPM3, ARMC9, ATM, CFHR3, AKT2, ROBO1, CFHR5, ANGPT2, CFB, DCP1B, MIR424, AIF1, PRSS50,
POU5F1, FSCN2, SKIC2, SST, PGF, LRP6, P2RX7, FTMT, TGFBR1, CX3CL1, RAD21, AHR, TLR3, CD46, BMP4, CCR1, APOB, PON1, FCGR2A, RAP1A, AOC3, RGS10, GEM, ROM1, PNPLA3,
MBL2, CST3, PROK1, SLC16A8, CDHR1, VEGFD, XPR1, DICER1, ATP6AP2, MERTK, ADAMTS9-AS2, HLA-A, SUCNR1, ZBTB41, EEF1A2, CD28, AMD1P2, ARHGAP21, HDAC9, PPARA, ABHD2, AKR1A1, CD55, RNF5, GALNS,
IGF1R, VEGFA, IGF1, PLXNA2, TNFRSF10A-DT, TLR7, CA13, SERPING1, VTN, PLEK, CNTF, F3, TNMD, RHO, ANGPTL2, GUCA1A, CD59, OSBP2, ELN, GPR152, SERPINA1, LCN2, CFAP418-AS1, MMP9, XRCC1,
ANGPT1, USP6, RP1L1, ERCC6, FLT4, NRP1, FKBPL, PPP1R11, HPGDS, PTX3, HS3ST4, SELE, CFP, ABCA4, CX3CR1, STAT3, COL18A1, PGBD3, ALB, TNF, C2-AS1, PNPLA2, MTHFR, ADD3, TLR4,
CASP1, CNN2, STC1, HIF1A, FGF2, TEP1, CTNNB1, ALDH5A1, CFD, CFHR1, CRX, TGFB1, NELFE, MBL3P, LAMP1, HP, ACAD10, EPHX1, CYP46A1, TF, CST6, AGTR1, IL33, TNFRSF10A, IL17A,
GABPA, MMP2, TNC, FCGR3B, TRA2B, HTRA1, PBX2, FCGR3A, NAT2, C4BPA, KIR3DL1, ABCA1, FZD4, NPHP1, EFEMP1, MMP7, CRB1, ISG20, MME, TIMP1, CACNG3, FUT6, VSX1, NFE2L2, COL10A1,
FBN2, CD36, MAN2B1, LIPC, PPT2-EGFL8, MIR301A, HMCN1, MMP20, RGR, C4BPB, MEFV, FCN2, HLA-B, DIAPH2, FABP5, MMP13, BEST1, SERPINF1, MFGE8, FRK, C5, TREM2, KCNT2, SQSTM1, RABGEF1,
GSTM1, RPE, ABCG2, IMPG1, FMOD, TOMM40, UBE3D, CETP, C3, CASP8, AGER, PRPF31, VEGFC, F13B, C2, IL15, CAPG, EGFL8, CFHR2, REST, SGSM3, AMD1, GAS6, GUCA2A, MAPK8,
RAD51B, PLG, TERF2IP, RFC2, MFRP, WHR1, EZR, IL6, RS1, PRPH, MCUB, FLT1, MYP2, ABCA7, PLIN2, MCDR1, SCARB1, MIR184, MT-ND2, IMPDH1, UNG, DAPL1, SCAPER, GSTT1, RDH5,
IFNG, KDR, ASPM, ELOVL4, ICAM1, MUTYH, EGF, GDF6, DPF3, IL18, HLA-DRB1, SOD2, NOTCH4, ESR1, GSTP1, CYP27A1, CCR3, GRK5, COL4A3, APOE, CACNA1C, IMPG2, MIR34A, IL17RA, FADS2,
PPARGC1A, TNXB, LPL, LINC03040, CFH, GPR75, RIMS1, PLEKHA1, MAP4K1, ADM, CHI3L1, CXCL8, TXN, AGBL4, FHL1, LRP5, FGD6, ARMS2, RPGR, HPLH1, SUCLA2, CXCL11, NMNAT1, HGS, IL1B,
RBM45, ATXN7, PILRA, SMUG1, MAP2, MGST1, FADS1, CCL2, GAST, MIR4480, SRPK2, POLR2B, NOA1, CCR2, BCO1, SMAD4, OGG1, ICOS, IL2, MYOM2, IGFBP7, SAXO6, CFI, NPLOC4, CRYAB,
MDM2, BLOC1S1-RDH5, TM6SF2, NLRP3, BDNF, PLA2G12A

Set: Age related macular degeneration
